# male anatomical structure morphogenesis

Organism: Caenorhabditis elegans
Source: Gene Ontology annotations
Aspect: biological process
Evidence codes: IGI genetic interaction; IMP mutant phenotype

The processes by which anatomical structures that are only present in the male organism are generated and organized.

Genes annotated directly (2):
- dmd-10 (Doublesex- and mab-3-related transcription factor dmd-10): involved in, IGI with dmd-5 PMID:27144354
- dmd-5 (Doublesex- and mab-3-related transcription factor dmd-5): involved in, IMP PMID:27144354

Further genes annotated to more specific terms (105):
- dpy-30 (Dosage compensation protein dpy-30)
- old-1 (Tyrosine-protein kinase receptor old-1)
- rba-1 (putative histone-binding protein rba-1)
- cdk-1 (Cyclin-dependent kinase 1)
- W04G5.10 (receptor protein-tyrosine kinase)
- uba-1 (E1 ubiquitin-activating enzyme)
- ver-3 (Tyrosine-protein kinase receptor ver-3)
- mab-31 (Male abnormal protein mab-31)
- ram-2 (Nematode cuticle collagen N-terminal domain-containing protein)
- iff-2 (Eukaryotic translation initiation factor 5A-2)
- sma-3 (Dwarfin sma-3)
- ani-1 (Anillin-like protein 1)
- ref-1 (Regulator of fusion ref-1)
- tsp-14 (Tetraspanin-14)
- spat-3 (E3 ubiquitin-protein ligase RING2 homolog spat-3)
- egl-27 (Egg-laying defective protein 27;GATA-type domain-containing protein)
- lin-41 (Protein lin-41)
- unc-51 (Serine/threonine-protein kinase unc-51)
- Y50D4B.6 (receptor protein-tyrosine kinase)
- lin-44 (Abnormal cell lineage protein 44)
- old-2 (receptor protein-tyrosine kinase)
- cdh-3 (Cadherin-3)
- unc-5 (Netrin receptor unc-5)
- grd-8 (Ground-like domain-containing protein)
- hlh-2 (Helix-loop-helix protein hlh-2)
- eff-1 (Protein kinase domain-containing protein)
- bec-1 (Beclin homolog)
- sin-3 (Paired amphipathic helix protein sin-3)
- cyb-3 (G2/mitotic-specific cyclin-B3)
- hum-5 (Unconventional myosin-Id)
- fem-2 (Protein phosphatase fem-2)
- smp-2 (Sema domain-containing protein)
- hda-1 (Histone deacetylase 1)
- lin-9 (Protein lin-9)
- bro-1 (Core-binding factor subunit beta homolog bro-1)
- vab-3 (Paired box protein 6 homolog)
- nob-1 (Homeobox protein nob-1)
- mab-3 (Protein male abnormal 3)
- mig-32 (Polycomb group RING finger protein 3 homolog mig-32)
- sma-4 (Dwarfin sma-4;MH2 domain-containing protein)
- tsp-12 (Tetraspanin-12)
- grd-1 (Ground-like domain-containing protein)
- kin-30 (Protein kinase domain-containing protein)
- ptr-18 (Patched-related protein 18)
- unc-130 (Forkhead box protein unc-130)
- grd-2 (Ground-like domain-containing protein)
- kal-1 (WAP-type 'four-disulfide core)
- let-765 (Protein strawberry notch homolog)
- ram-5 (ZP domain-containing protein)
- ptr-23 (SSD domain-containing protein)
- wrt-1 (Warthog protein 1 N-product)
- ver-1 (Protein ver-1)
- kin-16 (Receptor-like tyrosine-protein kinase kin-16)
- lin-48 (Transcription factor ovo-like homolog lin-48)
- dmd-3 (Doublesex- and mab-3-related transcription factor dmd-3)
- ptr-4 (SSD domain-containing protein)
- lin-29 (C2H2-type domain-containing protein;Zinc finger transcription factor lin-29)
- grd-9 (Ground-like domain-containing protein)
- sma-6 (Serine/threonine-protein kinase receptor sma-6)
- ced-10 (Ras-related protein ced-10)
- unc-40 (Netrin receptor unc-40)
- ptr-20 (SSD domain-containing protein)
- plx-2 (Plexin-2)
- ksr-2 (Kinase suppressor of Ras B)
- mab-21 (Protein male abnormal 21)
- wrt-4 (Warthog protein 4 N-product)
- mab-5 (Homeobox protein mab-5)
- unc-6 (Netrin unc-6)
- lin-32 (Protein lin-32)
- mig-2 (Ras-related C3 botulinum toxin substrate 1;Signal recognition particle protein)
- egl-38 (Paired box protein 5 homolog)
- plx-1 (Sema domain-containing protein)
- exc-9 (Cysteine-rich protein 1)
- hpl-2 (Chromobox protein homolog hpl-2)
- efn-4 (Ephrin-4)
- cyd-1 (G1/S-specific cyclin-D)
- ina-1 (Integrin alpha ina-1)
- lin-53 (putative histone-binding protein lin-53)
- cdc-25.2 (M-phase inducer phosphatase;M-phase inducer phosphatase cdc-25.2)
- pdi-3 (Protein disulfide-isomerase)
- qua-1 (Protein qua-1)
- dbl-1 (Protein dbl-1)
- R09D1.12 (Protein kinase domain-containing protein)
- unc-129 (BMP-like protein unc-129)
- hda-2 (Putative histone deacetylase 2)
- kin-15 (Receptor-like tyrosine-protein kinase kin-15;receptor protein-tyrosine kinase)
- cyl-1 (Cyclin L homolog cyl-1)
- lin-22 (Helix-loop-helix protein lin-22)
- smp-1 (Sema domain-containing protein;Semaphorin-1A)
- mab-9 (T-box protein 12)
- lon-8 (Protein lon-8)
- ptr-2 (SSD domain-containing protein)
- lin-59 (putative histone-lysine N-methyltransferase lin-59)
- rnt-1 (Runt-related transcription factor rnt-1)
- ptr-1 (SSD domain-containing protein)
- wee-1.3 (Membrane-associated tyrosine- and threonine-specific cdc2-inhibitory kinase wee-1.3)
- acn-1 (Inactive angiotensin-converting enzyme-related protein)
- sma-2 (Dwarfin sma-2;MH2 domain-containing protein)
- eor-1 (C2H2-type domain-containing protein;Zinc finger protein)
- pvf-1 (Platelet-derived growth factor (PDGF) family profile domain-containing protein)
- mab-20 (Semaphorin-2A)
- ver-4 (Tyrosine-protein kinase receptor ver-4)
- egl-5 (Homeobox protein egl-5)
- sma-9 (Transcription factor sma-9)
- sup-17 (Disintegrin and metalloproteinase domain-containing protein 10 homolog)

Identifier: GO:0090598
Parent terms: is a anatomical structure morphogenesis; part of male sex differentiation
Child terms with annotated genes: nematode male tail tip morphogenesis (84); male genitalia morphogenesis (27)
